ZBED10P (Homo sapiens): relations recorded in MSigDB transcription factor motif sets

ZBED10P has its expression controlled by FOXO4; PBX1; RUNX2; SOX5; SRY.